Organism: Mus musculus
Source: miEAA, NPInter mature

microRNAs (1):
- mmu-miR-182-5p

microRNA set: Vdac2
